Organism: Saccharomyces cerevisiae S288C
Source: Saccharomyces Genome Database phenotype annotations

Genes whose perturbation gives this phenotype (16):
- DNA2 (bifunctional ATP-dependent DNA helicase/ssDNA endodeoxyribonuclease DNA2): conditional, classical genetics, permissive temperature (30°C), significant reduction in phosphorylation of Rad53p in response to MMS treatment relative to wt PMID:32638513
- ESC2 (Esc2p): null, classical genetics, reduction in the sumoylation of Rmi1p, a subunit if the STR complex that is involved in holliday jun PMID:33446573; null, classical genetics, reduction in the sumoylation of Sgs1p, a subunit if the STR complex that is involved in holliday jun PMID:33446573; null, classical genetics, reduction in the sumoylation of Top3p, a subunit if the STR complex that is involved in holliday jun PMID:33446573
- EXO1 (Rad2 family nuclease EXO1): null, classical genetics, pronounced reduction in the quantity of sumoylated Rad52p after DNA damage PMID:23122649; null, classical genetics, pronounced reduction in the quantity of sumoylated Rfa1p after DNA damage PMID:23122649
- MBF1 (multiprotein-bridging factor 1): null, classical genetics, decreased phosphorylation of eIF2α (Sui2p), a Gcn2-activating stress inducer, in the null mutant upo PMID:39566505; reduction of function, classical genetics, partial decrease in the induction of eIF2α (Sui2p) phosphorylation upon MMS treatment, a Gcn2-activa PMID:39566505
- MMS21 (SUMO ligase MMS21): null, classical genetics, dramatic decrease in Smc5p sumoylation and polysumoylation following MMS-induced DNA damage PMID:15738391; null, classical genetics, dramatic decrease in Yku70p sumoylation and polysumoylation following MMS-induced DNA damage PMID:15738391
- MRE11 (MRX complex nuclease subunit): null, classical genetics, pronounced reduction in the quantity of sumoylated Rad52p after DNA damage PMID:23122649; null, classical genetics, pronounced reduction in the quantity of sumoylated Rfa1p after DNA damage PMID:23122649
- NFI1 (SUMO ligase NFI1): null, classical genetics, DNA damage-induced sumoylation of Rad52p is almost completely absent PMID:23122649; null, classical genetics, DNA damage-induced sumoylation of Rfa1p is almost completely absent PMID:23122649
- PPH3 (phosphoprotein phosphatase PP4 catalytic subunit PPH3): null, classical genetics, alpha-factor block release, impaired dephosphorylation of hyperphosphorylated Rad53p during recovery from the intra-S phase DNA  PMID:17517611
- PSY2 (Psy2p): null, classical genetics, alpha-factor block release, impaired dephosphorylation of hyperphosphorylated Rad53p during recovery from the intra-S phase DNA  PMID:17517611
- RAD50 (MRX complex DNA-binding subunit): null, classical genetics, pronounced reduction in the quantity of sumoylated Rad52p after DNA damage PMID:23122649; null, classical genetics, pronounced reduction in the quantity of sumoylated Rfa1p after DNA damage PMID:23122649
- RAD6 (E2 ubiquitin-conjugating protein RAD6): null, classical genetics, severe reduction in DNA damage-induced monoubiquitination of PCNA in a strain deleted for UBP10 whic PMID:36162503; reduction of function, classical genetics, severe reduction in DNA damage-induced monoubiquitination of PCNA in a strain deleted for UBP10 whic PMID:36162503
- RPS3 (40S ribosomal protein uS3 RPS3): reduction of function, classical genetics, less dramatic reduction in eIF2α (Sui2p) phosphorylation in the single mutant relative to double (rp PMID:39566505; reduction of function, classical genetics, dramatic reduction in eIF2α (Sui2p) phosphorylation in the double mutant upon MMS treatment, a Gcn2- PMID:39566505; reduction of function, classical genetics, dramatic reduction in eIF2α (Sui2p) phosphorylation in the triple mutant upon MMS treatment, a Gcn2- PMID:39566505
- RSC2 (Rsc2p): null, classical genetics, similar results seen with treatment of 100 J/m2 UV irratiation; similar results seen with treatment  PMID:22638582
- RTT101 (cullin RTT101): null, classical genetics, treated with MG132, a proteasome inhibitor, ubiquitination of Mms22p induced by DNA damage is dependent on RTT101 PMID:20174551
- SGS1 (ATP-dependent DNA helicase SGS1): null, classical genetics, pronounced reduction in the quantity of sumoylated Rad52p after DNA damage PMID:23122649; null, classical genetics, pronounced reduction in the quantity of sumoylated Rfa1p after DNA damage PMID:23122649
- XRS2 (Xrs2p): null, classical genetics, pronounced reduction in the quantity of sumoylated Rad52p after DNA damage PMID:23122649; null, classical genetics, pronounced reduction in the quantity of sumoylated Rfa1p after DNA damage PMID:23122649

Phenotype: protein/peptide modification: decreased (methyl methanesulfonate)
Parent terms: is a protein/peptide modification: decreased
